BL2228 (FIGNL1)
Homo sapiens, Harmonizome dataset NURSA Protein Complexes

Set type: protein complex
Association: protein-protein complex associations by identification of protein in complex recovered using IP-MS
Measurement: protein complex by immuno-precipitation followed by mass spectrometry

Genes (182):
AARS1, ACTG1, ACTG2, ACTL6A, AHNAK, ALDOA, ANLN, ANXA1, ANXA7, APPL2, ARHGEF2, ATP6V1A, B3GLCT, CAD, CAMSAP3, CAND1, CAPG, CCAR2, CCT2, CCT3, CCT4, CCT6A, CCT7, CCT8, CDC42EP4,
CDC5L, CIT, CKAP5, CLASP2, CLINT1, CNOT1, CRBN, CSE1L, DAB2, DCD, DDIT4, DDX17, DDX39A, DDX3X, DDX41, DDX5, DIAPH1, DNM2, DSG1, DSP, EEF1A1, EEF1A2, EEF1G, EEF2, EIF4A1,
EIF4A2, EIF4G1, ENO1, EPRS1, ERCC6, EXOSC10, EXOSC6, EZR, FASN, FIGNL1, FIRRM, FLNA, FLNB, GAPDH, GAPVD1, GATAD2A, GCN1, GMPS, GOLGA4, GPI, GTF2I, HCFC1, HDAC1, HDLBP, HNRNPK,
HNRNPM, HNRNPU, HSP90AA1, HSP90AB1, HSP90B1, HSPA1A, HSPA1B, HSPA1L, HSPA2, HSPA5, HSPA6, HSPA8, IARS1, IPO5, IPO9, IQGAP1, KCTD20, KIF11, KIF20A, KIF2C, KIFC1, KPNA2, KPNB1, LARS1, LDHA,
LDHB, LMNA, MAD1L1, MAGED2, MAP4K4, MARS1, MATR3, MKI67, MTA3, MYH9, NCAPG, NDRG1, NES, NIBAN2, NPM1, NUCLEOLIN, NUMA1, OXSR1, PABPC1, PCBP1, PCBP2, PDIA6, PDXDC1, PFKP, PGBD3,
PGK1, PHGDH, PKM, PLA2G4A, PLIN3, POLDIP3, PPP2R1A, RAB3GAP2, RBBP7, RBM14, RFC2, RFC3, RFC5, ROCK1, RPA1, RPL7, RPS4X, RPS4Y1, RUVBL1, RUVBL2, SEC16A, SEPTIN9, SF3B1, SHCBP1, SPATS2,
STIP1, SYCP2L, TARDBP, TCP1, TKT, TLN1, TNPO1, TOP2A, TOP2B, TPI1, TRIM28, TRIM39, TRIP13, TUBA1B, TUBA1C, TUBA3E, TUBA4A, TUBB, TUBB2A, TUBB3, TUBB4B, TUBB6, UBA1, UBQLN2, USO1,
VIM, YWHAB, YWHAE, YWHAQ, YWHAZ, ZBTB7B, ZBTB9
